# rippling muscle disease 2

Organism: Danio rerio
Source: Alliance of Genome Resources disease annotations
Evidence codes: IEA electronic annotation

A muscle tissue disease characterized by mechanically triggered contractions of skeletal muscle and that has material basis in mutation in the caveolin-3 gene (CAV3) on chromosome 3p25.

Associated genes (1):
- cav3 (caveolin 3): implicated via orthology, IEA based on CAV3 (Hsa), Cav3 (Mmu)

Identifier: DOID:0060255
Synonyms: autosomal dominant limb-girdle muscular dystrophy type 1C; caveolinopathy; LGMD1C; limb-girdle muscular dystrophy due to caveolin-3 deficiency; limb-girdle muscular dystrophy type 1C; limb-girdle muscular dystrophy type 1C, autosomal recessive
Parent terms: is a autosomal dominant limb-girdle muscular dystrophy
